Organism: Arabidopsis thaliana
Source: Gene Ontology annotations
Aspect: molecular function
Evidence codes: IDA direct assay

Genes annotated directly (1):
- CXE20 (carboxyesterase 20): enables, IDA PMID:33986761

GO term: 4-hydroxyphenylacetate decarboxylase activity
Catalysis of the reaction: (4-hydroxyphenyl)acetate + H+ = 4-cresol + CO2.
Identifier: GO:0043722
Parent terms: is a carboxy-lyase activity
